# oronasal cavity

Organism: Mus musculus
Source: Alliance of Genome Resources curated wild-type expression
Aspect: anatomical structure

Genes expressed here (1):
- Tfap2c (transcription factor AP-2, gamma): (TS19, RNA in situ) PMID:8808408

Identifier: EMAPA:17200
Parent terms: part of oral region
